Organism: Arabidopsis thaliana
Source: AGRIS AtRegNet

Confirmed direct targets, PMID 25533953 (1):
- REV (Homeobox-leucine zipper family protein / lipid-binding START domain-containing protein)

Transcription factor: DOF2 (AT3G21270)
